# late endosome to vacuole transport

Organism: Mus musculus
Source: Gene Ontology annotations
Aspect: biological process
Evidence codes: IBA biological aspect of ancestor; IEA electronic annotation; ISO sequence orthology; ISS sequence or structural similarity

The directed movement of substances from late endosomes to the vacuole. In yeast, after transport to the prevacuolar compartment, endocytic content is delivered to the late endosome and on to the vacuole. This pathway is analogous to endosome to lysosome transport.

Genes annotated directly (2):
- Chmp7 (charged multivesicular body protein 7): involved in, ISS; IEA; ISO
- Pik3r4 (phosphoinositide-3-kinase regulatory subunit 4): involved in, IEA; IBA

Genes annotated directly: involved in, IBA (8):
Becn1, Chmp2a, Chmp1a, Chmp3, Chmp2b, Chmp1b2, Becn2, Chmp1b

Further genes annotated to more specific terms (13):
- Chmp4b (charged multivesicular body protein 4B)
- Chmp4c (charged multivesicular body protein 4C)
- Chmp5 (charged multivesicular body protein 5)
- Chmp6 (charged multivesicular body protein 6)
- Ptpn23 (protein tyrosine phosphatase, non-receptor type 23)
- Snf8 (SNF8, ESCRT-II complex subunit, homolog (S. cerevisiae))
- Stam (signal transducing adaptor molecule (SH3 domain and ITAM motif) 1)
- Vps25 (vacuolar protein sorting 25)
- Vps28 (vacuolar protein sorting 28)
- Vps36 (vacuolar protein sorting 36)
- Vps4a (vacuolar protein sorting 4A)
- Vps4b (vacuolar protein sorting 4B)
- Vta1 (vesicle (multivesicular body) trafficking 1)

Identifier: GO:0045324
Parent terms: is a vacuolar transport; is a vesicle-mediated transport
Child terms with annotated genes: late endosome to vacuole transport via multivesicular body sorting pathway (12); late endosome to lysosome transport via multivesicular body sorting pathway (2)
